positive regulation of fat cell differentiation (GO:0045600)
Mus musculus, miEAA, GO Annotations indirect mature

microRNAs (159):
mmu-let-7b-5p mmu-miR-100-5p mmu-miR-101a-3p mmu-miR-101b-3p mmu-miR-105 mmu-miR-10a-3p mmu-miR-10a-5p mmu-miR-10b-5p mmu-miR-1192 mmu-miR-1195 mmu-miR-1199-5p mmu-miR-122-5p mmu-miR-124-3p mmu-miR-125b-5p mmu-miR-1264-5p mmu-miR-126a-5p mmu-miR-129-1-3p mmu-miR-129-2-3p mmu-miR-129-5p mmu-miR-133a-3p mmu-miR-133b-3p mmu-miR-134-5p mmu-miR-136-5p mmu-miR-141-3p mmu-miR-144-3p
mmu-miR-145a-5p mmu-miR-146a-5p mmu-miR-149-5p mmu-miR-150-5p mmu-miR-155-5p mmu-miR-15a-5p mmu-miR-17-5p mmu-miR-181a-5p mmu-miR-182-5p mmu-miR-1894-5p mmu-miR-1896 mmu-miR-1897-5p mmu-miR-18a-5p mmu-miR-190a-5p mmu-miR-1912-3p mmu-miR-1933-3p mmu-miR-1938 mmu-miR-1941-3p mmu-miR-1948-3p mmu-miR-1983 mmu-miR-199a-3p mmu-miR-19b-3p mmu-miR-1a-3p mmu-miR-206-3p mmu-miR-207
mmu-miR-214-3p mmu-miR-215-5p mmu-miR-26a-5p mmu-miR-27a-3p mmu-miR-27a-5p mmu-miR-27b-3p mmu-miR-291a-3p mmu-miR-291a-5p mmu-miR-291b-5p mmu-miR-294-3p mmu-miR-295-3p mmu-miR-297a-5p mmu-miR-297b-5p mmu-miR-297c-5p mmu-miR-29a-3p mmu-miR-29b-1-5p mmu-miR-29b-3p mmu-miR-301b-3p mmu-miR-302a-3p mmu-miR-302b-3p mmu-miR-302d-3p mmu-miR-3064-5p mmu-miR-3065-5p mmu-miR-3076-5p mmu-miR-3085-3p
mmu-miR-3087-3p mmu-miR-3089-5p mmu-miR-3090-5p mmu-miR-3097-3p mmu-miR-3098-5p mmu-miR-30e-5p mmu-miR-3110-5p mmu-miR-324-3p mmu-miR-329-3p mmu-miR-33-5p mmu-miR-335-3p mmu-miR-338-3p mmu-miR-340-5p mmu-miR-342-5p mmu-miR-343 mmu-miR-344d-3p mmu-miR-344e-3p mmu-miR-346-3p mmu-miR-3470b mmu-miR-3473c mmu-miR-3473d mmu-miR-34b-5p mmu-miR-3552 mmu-miR-362-3p mmu-miR-362-5p
mmu-miR-378b mmu-miR-380-3p mmu-miR-410-3p mmu-miR-412-3p mmu-miR-434-3p mmu-miR-466d-5p mmu-miR-466f-3p mmu-miR-466i-3p mmu-miR-466i-5p mmu-miR-466k mmu-miR-466l-3p mmu-miR-466l-5p mmu-miR-466m-3p mmu-miR-466n-5p mmu-miR-466o-3p mmu-miR-466q mmu-miR-467b-5p mmu-miR-467f mmu-miR-490-3p mmu-miR-493-3p mmu-miR-494-3p mmu-miR-495-3p mmu-miR-501-5p mmu-miR-5107-5p mmu-miR-5119
mmu-miR-5125 mmu-miR-5127 mmu-miR-5135 mmu-miR-541-5p mmu-miR-546 mmu-miR-568 mmu-miR-590-3p mmu-miR-665-3p mmu-miR-669b-5p mmu-miR-669c-3p mmu-miR-669d-5p mmu-miR-669f-3p mmu-miR-674-5p mmu-miR-675-3p mmu-miR-687 mmu-miR-690 mmu-miR-703 mmu-miR-709 mmu-miR-712-5p mmu-miR-717 mmu-miR-758-3p mmu-miR-760-3p mmu-miR-7a-5p mmu-miR-7b-5p mmu-miR-804
mmu-miR-874-3p mmu-miR-876-5p mmu-miR-883a-3p mmu-miR-883a-5p mmu-miR-883b-3p mmu-miR-9-5p mmu-miR-96-5p mmu-miR-99a-5p mmu-miR-99b-5p
